# epithelium development

Organism: Homo sapiens
Source: Harmonizome dataset GO Biological Process Annotations 2015
Set type: biological process

The process whose specific outcome is the progression of an epithelium over time, from its formation to the mature structure. An epithelium is a tissue that covers the internal or external surfaces of an anatomical structure. (Gene Ontology, GO_0060429)

Genes (225):
STAT5A, SOX17, CDSN, TFAP2B, TBX5, SPRR2F, AGPAT2, TGM5, KRT15, WT1, STS, RARB, GJA5, SALL1, PLOD1, PLOD3, KRTAP5-9, BNC1, SPRR2A, CAT, C2CD3, SFRP1, PPARA, SMAD2, SETD2,
BMP4, TBC1D32, KPLCE, SPRR2E, SPRR2B, DCT, SMAD9, PTCH1, WNT4, HEG1, NKX2-5, ALDH3A2, PLXNA2, FOXC1, SMAD1, FGF1, NKX2-6, EMP1, FGF10, SMO, FGFR2, NOTCH1, KRT32, LHX1, KDR,
AQP11, CER1, SPRR2D, TCF7L2, PAX2, SEMA3C, WNT7B, LAMC2, GJA4, SOX9, GJA1, EDAR, PHGDH, RARG, CASP14, ZNF750, ZNF358, NOG, RET, SPRR1A, FGFR3, SERPINE2, HOXB13, SLC40A1, GJB5,
SOX11, GRHL3, STIL, CRLF1, EPHA2, ARG2, FOXJ1, INKA1, IFT172, MED1, SDC4, CHD7, HAND1, RBP2, PAX8, CCN2, GRHL2, SDC1, NCKAP1, POU2F3, SLC8A1, BMP7, GATA3, BMP2, KRT14,
HNF1B, COL7A1, STRA6, CRABP2, CALML5, KRT9, AMBRA1, SOX18, DLL1, COL2A1, SNAI2, EDA2R, GDF11, FRZB, NPNT, MEOX1, TCF21, SMAD7, ATP2C1, SHH, INSR, PPP2R3A, S100A7, DCHS1, KRT17,
COL17A1, SATB1, ACAT1, KDF1, PDGFB, SIM1, PKD2, ERRFI1, FOXN1, NTF4, WAS, OSR1, WNT11, DSP, SIX1, SALL2, RARA, WNT2, FABP5, TFDP1, TRIM71, MSX1, KRT2, WNT3, AQP1,
TCF7, RBBP6, KRT85, ROBO2, PTHLH, HHEX, TSHZ3, IFT88, GRHL1, ATP2A2, BMPER, JAK2, SPRR2G, FGFR4, SPRY1, KRT5, IFT54, UGCG, LCE2B, CD34, SMAD5, NDRG4, SMAD6, POU3F2, IFT122,
HEYL, BTD, NTF3, GAB1, CST6, SPRR3, SMAD3, KLK7, KRT31, ACER1, UMOD, MECOM, POU3F3, PROX1, IHH, SCEL, FOXC2, STAT1, CALB1, BDNF, ALDH1A2, KRT12, AHI1, KRT16, SLIT2,
FLOT2, CCM2, ELF3, IGF1R, PECAM1, JAG1, EPCAM, PKD1, NF1, ZFP36L1, HES5, RPGRIP1L, TGFB1, SPRR1B, KLK5, KRT83, LAMA3, EVPL, PTCH2, CTNNB1, FGFR1, FGF7, LAMB3, DVL1, TTC8

Link: http://amigo.geneontology.org/amigo/term/GO:0060429
